Organism: Mus musculus
Source: Alliance of Genome Resources disease annotations
Evidence codes: IEA electronic annotation; TAS traceable author statement

Associated genes (1):
- Gja1 (gap junction protein, alpha 1): implicated via orthology, IEA based on GJA1 (Hsa) | implicated, TAS (Gja1<em1Ipche>) PMID:39848944

Disease: autosomal recessive craniometaphyseal dysplasia
A craniometaphyseal dysplasia that has material basis in homozygous mutation in the GJA1 gene on chromosome 6q22.
Identifier: DOID:0080802
Synonyms: CMDR; craniometaphyseal dysplasia, autosomal recessive type
Parent terms: is a autosomal recessive disease; is a craniometaphyseal dysplasia; is a Crouzon syndrome
